# abnormal nucleolar morphology

Organism: Schizosaccharomyces pombe
Source: PomBase single-locus phenotype annotations

A physical cellular phenotype observed in the vegetative growth phase of the life cycle in which the size, shape, or structure of the nucleolus is abnormal.

Genes whose perturbation gives this phenotype (4):
- cid14 (TRAMP complex poly(A) polymerase subunit Cid14): cid14delta (deletion, microscopy) PMID:16478992
- gar2 (nucleolin): gar2-RNP1* (amino_acid_mutation, Not assayed or wild type, cell growth assay) PMID:9693363; gar2::ura4+ (disruption, Not assayed or wild type, microscopy) PMID:9211982
- hrp1 (CENP-A chaperone, CHD family Hrp1): hrp1+ (wild_type, Overexpression, microscopy) PMID:10756203
- top3 (DNA topoisomerase III): top3-134 (unknown, Not assayed or wild type, microscopy) PMID:15340008

Further genes annotated to more specific terms (1):
- prp2 (U2 small nuclear RNA auxiliary factor small subunit, U2AF-59)

Identifier: FYPO:0000361
Synonyms: abnormal nucleolar morphology during vegetative growth
Parent terms: is a abnormal subcellular component during vegetative growth
Child terms with annotated genes: abnormal dense body present in nucleolus (2)
